Gene set: PMC8070205 F5
Species: Homo sapiens
Database: Enrichr library PFOCR Pathways 2023
Study: PMC8070205
Set type: genes read from a pathway figure of a published paper
Resource: https://pfocr.wikipathways.org/

Genes (9):
- ATM (ATM serine/threonine kinase)
- BRCA1 (BRCA1 DNA repair associated)
- CGAS (cyclic GMP-AMP synthase)
- IRF3 (interferon regulatory factor 3)
- MUS81 (MUS81 structure-specific endonuclease subunit)
- RAD51 (RAD51 recombinase)
- SAMHD1 (SAM and HD domain containing deoxynucleoside triphosphate triphosphohydrolase 1)
- TBK1 (TANK binding kinase 1)
- TREX1 (three prime repair exonuclease 1)
